Disease: Absence of pain sensation
Species: Homo sapiens
Database: DisGeNET, all sources
UMLS: C0344307
Class: Finding

Score 0.3 or more (3):
- MPV17 (mitochondrial inner membrane protein MPV17)
- PRDM12 (PR/SET domain 12)
- FAAHP1 (fatty acid amide hydrolase pseudogene 1)

Score 0.1 to 0.3 (11):
GRIA3, NGF, NTRK1, SCN9A, SCN11A, NGLY1, TDP1, DDHD1, ZFHX2, HGSNAT, SCN1A-AS1
